amyotrophic lateral sclerosis
Homo sapiens, Harmonizome dataset DISEASES Curated Gene-Disease Association Evidence Scores

A motor neuron disease that is characterized by muscle spasticity, rapidly progressive weakness due to muscle atrophy, difficulty in speaking, swallowing, and breathing. (Human Disease Ontology, DOID_332)

Set type: disease
Association: gene-disease associations by integrating evidence from manual literature curation
Measurement: association by literature curation

Genes (29):
ALS2, ANG, ATF1, ATXN2, C9orf72, CHCHD10, CHMP2B, DCTN1, ERBB4, FGGY, FIG4, FUS, HNRNPA1, MATR3, NEFH, OPTN, PFN1, PRPH, SETX, SIGMAR1, SMN1, SOD1, SPG11, TARDBP, TMEM106B,
TRPM7, UBQLN2, VAPB, VCP
